Organism: Homo sapiens
Source: DisGeNET, all sources
Class: Disease or Syndrome

Score 0.3 or more (2):
- POMC (proopiomelanocortin)
- NOS2 (nitric oxide synthase 2)

Score 0.1 to 0.3 (8):
- IL1B (interleukin 1 beta)
- IL1A (interleukin 1 alpha)
- IL18 (interleukin 18)
- IL6 (interleukin 6)
- LCN2 (lipocalin 2)
- SLC5A2 (solute carrier family 5 member 2)
- TLR4 (toll like receptor 4)
- UMOD (uromodulin)

Score below 0.1, mostly text-mined (209):
CRP EMP1 CYLD TNMD MFT2 CXCL8 CXCR1 TLR5 VUR IL10 MBL2 CCL18 TNF CUL9 ALB KLK3 CAMP ACE DPP4 NR3C2 MPO TGFB1 VEGFA CD248 HAMP
NLRP3 ADM AMBP DEFB4A F5 FCGR3A GLI2 GZMB ICAM1 LTA NHS NPHS1 CCL2 CCL5 TCF21 TLR2 TOP2A VDR ST11 IL24 NT5C2 CABIN1 SUMF2 TREM1 CORO7
RNASE7 CCR2 DEFB4B ALS3 AR AZU1 BAG1 BCL2 TSPO CD36 CD44 CHI3L1 CHRM3 CP CRK MAPK14 CSF1R CTBS CD55 DAPK3 DHFR DNAH5 EGFR ELANE ESR1
PTK2B EFEMP1 FCGR2A FIM1 GLP1R UTS2R HEXA HIF1A HLA-DRB1 HMX1 HSPA1B HSPD1 IGHG3 IL1RN IL5 IL9 CXCR2 IL17A CXCL10 INSR INSRR IREB2 IRF3 ITGAM KCNMA1
LBR CD46 MEFV MMP1 MMP7 MMP9 MMP12 MPL MT-CO1 MT-CO2 MUC7 MYD88 OXA1L SERPINB2 PCBD1 PECAM1 PFKFB3 PFKM PKD1 PLAG1 PLAU SERPINF2 POU3F1 PRF1 MAPK1
PROS1 PTGS1 PTGS2 PTX3 RARB REN RNASE1 SAFB SAT1 SCNN1G SCT CCL20 CXCL12 SELE SELPLG SFTPD SLPI SOD1 SPI1 STAT3 TAFAZZIN TLE1 UPK1B VIM TRPV1
CXCR4 TBX18 AIMP2 SLC14A2 RECK GRAP2 PCYT1B NPEPPS RAPGEF5 RTN3 SLC9A6 GNLY AHSA1 IGF2BP1 CD226 RRH YME1L1 ACKR5 LARS2 LY96 PLA2G15 RNF19A POLDIP2 HAVCR1 DNAI1
PSAT1 IL22 MBL3P DERL2 HSPA14 LARS1 TLR9 ATG16L1 PACC1 ACSS2 PLEKHB1 NLRC4 HM13 MAP1LC3B ZGPAT ACCS SFXN1 RBM45 LYPD4 PTPRVP MARCHF10 IMMP1L SPESP1 COPD DNAAF3
MIR145 DEFA1A3 SFTPA1 SFTPA2 VIM2P AFA1 MICA MYMX MTCO2P12

Disease: Urinary tract infection
UMLS: C0042029
